PMC7827067 F2
Homo sapiens, Enrichr library PFOCR Pathways 2023

Study: PMC7827067
Set type: genes read from a pathway figure of a published paper
Resource: https://pfocr.wikipathways.org/

Genes (27):
BAD, CAT, CDK1, CDK14, CDK2, CDK3, CFTR, ERBB2, GRB2, GSK3B, MAPK7, MINK1, MMP9, MYO3A, MYO3B, NFKB1, NFKB2, NFKBIA, PDPK1, PLAU, PTEN, PTPN12, RELA, SHE, SRC,
VBP1, VTN
